Organism: Homo sapiens
Source: Gene Ontology annotations
Aspect: biological process
Evidence codes: IEA electronic annotation; IMP mutant phenotype

Genes annotated directly (2):
- SWAP70 (switching B cell complex subunit SWAP70): involved in, IEA
- WNK1 (WNK lysine deficient protein kinase 1): involved in, IMP (occurs in T cell) PMID:27400149

GO term: negative regulation of cell-cell adhesion mediated by integrin
Any process that stops, prevents, or reduces the frequency, rate, or extent of cell-cell adhesion mediated by integrin.
Identifier: GO:0033633
Synonyms: negative regulation of cell-cell adhesion mediated by integrin complex
Parent terms: is a negative regulation of cell-cell adhesion; is a negative regulation of cell adhesion mediated by integrin; is a regulation of cell-cell adhesion mediated by integrin
Regulates: negatively regulates cell-cell adhesion mediated by integrin
